PMC7156293 F3
Homo sapiens, Enrichr library PFOCR Pathways 2023

Study: PMC7156293
Set type: genes read from a pathway figure of a published paper
Resource: https://pfocr.wikipathways.org/

Genes (11):
- IRAK1 (interleukin 1 receptor associated kinase 1)
- PTGS2 (prostaglandin-endoperoxide synthase 2)
- AK1 (adenylate kinase 1)
- MYD88 (MYD88 innate immune signal transduction adaptor)
- IRAK2 (interleukin 1 receptor associated kinase 2)
- MAL (mal, T cell differentiation protein (MAL blood group))
- TNF (tumor necrosis factor)
- TRAF6 (TNF receptor associated factor 6)
- IRAK4 (interleukin 1 receptor associated kinase 4)
- TLR4 (toll like receptor 4)
- MAK (male germ cell associated kinase)
